# central nervous system morphogenesis (GO:0021551)

Organism: Drosophila melanogaster
Source: FlyEnrichr library GO Biological Process GeneRIF Predicted zscore
Set type: genes predicted for the term from their co-expression with genes already linked to it

Genes (96):
5-HT1A, 5-HT2B, Actbeta, Alk, alphaSnap, Aplip1, Appl, Atg1, beat-Ia, Cadps, CaMKII, CASK, chn, cmpy, comt, Cow, CRMP, Dab, Dlip3, Dscam2, EndoA, esn, ey, Fife, FMRFaR,
fred, fwe, Galphao, Gfrl, Ggamma1, hbs, hook, Hs3st-A, Hs3st-B, hth, ICA69, jeb, Klp64D, Klp68D, lap, Lar, Lis-1, Lrp4, mGluR, miple1, na, Nep1, Nep3, Nlg2, Nrx-1,
nSyb, nwk, Oamb, Octalpha2R, Plc21C, Pur-alpha, qvr, Rab3, RabX4, Rbp, rg, RhoGAPp190, robo3, Rtnl1, Scgbeta, Schip1, Sdc, sdt, Sema1a, Sema2b, sgg, Sh, Shal, shi, Sidpn,
Snap25, sNPF, stmA, Syn, Syt1, Syt4, Tace, tau, TBPH, Ten-a, ths, Tk, TkR86C, tow, toy, Trhn, tutl, unc-104, unc79, wit, Zyx
